# Mesenchymal Stem cell:Periosteum

Organism: Homo sapiens
Source: Enrichr library CellMarker Augmented 2021
Set type: marker genes of a cell type
Resource: http://biocc.hrbmu.edu.cn/CellMarker/

Genes (99):
ADAMTS12, ADAMTSL1, ALCAM, AMOTL2, ANTXR1, AOX1, APP, ARSJ, AXL, BDNF, BGN, CALD1, CAV1, CCDC80, CDH11, CHST3, CNN3, COL12A1, COL16A1, COL1A1, COL4A1, COL4A2, COL5A2, COL6A1, CRIM1,
DDAH1, DKK3, DPYSL3, EDIL3, EDNRA, EFEMP1, EGFR, EPS8, EVA1A, EXT1, FAM114A1, FAP, FAT4, FBN1, FERMT2, FKBP9, FN1, FRMD6, FSTL1, GJA1, GLIS3, GNG12, HTRA1, IGFBP3, IGFBP6,
ITGA3, ITGAV, KITLG, LARP6, LOX, LPAR1, LTBP2, MMP2, MYO1B, NAV2, NECTIN3, NT5E, NTN4, OSMR, PALLD, PAM, PARVA, PCDHGC3, PLAT, PLPP3, PLS3, PLSCR4, POSTN, PRICKLE2, PTPRK,
PXDC1, RGMB, RGS4, RND3, S100A16, SCARA3, SERPINE1, SGCB, SGCE, SNAI2, SNX7, SPOCK1, SRPX, SRPX2, STARD13, SYDE1, THBS2, THY1, TMEM47, TNC, TNFRSF11B, VEGFC, WWTR1, YAP1
